GO term: meiotic DNA double-strand break formation
Species: Saccharomyces cerevisiae S288C
Database: Gene Ontology annotations
Description: The cell cycle process in which double-strand breaks are generated at defined hotspots throughout the genome during meiosis I. This results in the initiation of meiotic recombination.
Identifier: GO:0042138
Parent terms: is a DNA metabolic process; is a meiosis I cell cycle process
Child terms with annotated genes: meiotic DNA double-strand break formation involved in reciprocal meiotic recombination (1)
Aspect: biological process
Evidence codes: IBA biological aspect of ancestor; IDA direct assay; IEA electronic annotation; IGI genetic interaction; IMP mutant phenotype; NAS non-traceable author statement; TAS traceable author statement

Genes annotated directly (19):
- PDS5 (sister chromatid cohesion factor PDS5): involved in, IMP PMID:31617566
- RTF1 (RNA polymerase-associated protein): involved in, IMP PMID:32290544
- SAE2 (ssDNA endodeoxyribonuclease SAE2): involved in, IGI with PCH2 PMID:22745819
- REC107 (Rec107p): involved in, NAS PMID:16783010
- BRE1 (E3 ubiquitin-protein ligase BRE1): involved in, IMP PMID:15280549
- RAD50 (MRX complex DNA-binding subunit): involved in, NAS PMID:15716496
- XRS2 (Xrs2p): involved in, IMP PMID:15548595; NAS PMID:15716496
- REC114 (Rec114p): involved in, NAS PMID:16783010; TAS PMID:9334324
- PAP2 (non-canonical poly(A) polymerase PAP2): involved in, IMP PMID:25210768
- REC8 (Rec8p): involved in, IMP PMID:31617566
- REC102 (Rec102p): involved in, IDA PMID:15044957; TAS PMID:9334324
- PCH2 (Pch2p): involved in, IGI with SAE2 PMID:22745819; IMP PMID:22745819
- MEI4 (Mei4p): involved in, IGI with RAD50 PMID:10224247; NAS PMID:16783010; IEA
- SET1 (histone methyltransferase SET1): involved in, IMP PMID:32290544
- RAD61 (Rad61p): involved in, IMP PMID:31617566
- SPO11 (DNA topoisomerase (ATP-hydrolyzing)): involved in, IGI with RAD50 PMID:2190690; IMP PMID:2190690; IDA PMID:33658710; IDA PMID:34108684; 2 more
- REC104 (Rec104p): involved in, IDA PMID:15044957; TAS PMID:9334324; IEA
- MRE11 (MRX complex nuclease subunit): involved in, NAS PMID:15716496; IMP PMID:22002605; IMP PMID:23080121; IBA
- RAD6 (E2 ubiquitin-conjugating protein RAD6): involved in, IMP PMID:15280549

Complexes and other annotated entities (3):
- MER2-MEI4-REC114 meiotic recombination initiation complex: involved in, NAS PMID:16783010
- MRX double-strand break repair complex: involved in, NAS PMID:15716496
- REC102 (Rec102p): involved in, IDA PMID:15044957; TAS PMID:9334324
